mRNA cleavage and polyadenylation specificity factor complex (GO:0005847)
Homo sapiens, miEAA, GO Annotations indirect mature

microRNAs (354):
hsa-miR-5685, hsa-miR-603, hsa-miR-4285, hsa-miR-4767, hsa-miR-3150a-3p, hsa-miR-1299, hsa-miR-605-5p, hsa-miR-3689f, hsa-miR-1275, hsa-miR-3935, hsa-miR-1293, hsa-miR-4323, hsa-miR-6855-5p, hsa-miR-7-5p, hsa-miR-548l, hsa-miR-320a-3p, hsa-miR-19b-3p, hsa-miR-6747-5p, hsa-miR-608, hsa-miR-1249-5p, hsa-miR-4465, hsa-miR-6124, hsa-miR-570-3p, hsa-miR-8485, hsa-miR-2277-3p,
hsa-miR-93-5p, hsa-miR-6792-5p, hsa-miR-6799-5p, hsa-miR-7-1-3p, hsa-miR-510-3p, hsa-miR-6766-5p, hsa-miR-378b, hsa-miR-4695-5p, hsa-miR-1277-5p, hsa-miR-375-3p, hsa-miR-548as-3p, hsa-miR-1321, hsa-miR-224-5p, hsa-miR-6864-3p, hsa-miR-6127, hsa-miR-3973, hsa-miR-889-3p, hsa-miR-4533, hsa-miR-6890-5p, hsa-miR-3148, hsa-miR-877-3p, hsa-miR-615-3p, hsa-miR-627-3p, hsa-miR-4747-5p, hsa-miR-5582-3p,
hsa-miR-3170, hsa-let-7f-1-3p, hsa-miR-155-5p, hsa-miR-8085, hsa-miR-3689a-5p, hsa-miR-5699-5p, hsa-miR-491-5p, hsa-miR-99b-3p, hsa-miR-519e-5p, hsa-miR-5693, hsa-miR-3937, hsa-miR-6808-5p, hsa-miR-4483, hsa-miR-6130, hsa-miR-5008-5p, hsa-miR-548aq-3p, hsa-miR-4510, hsa-miR-6876-5p, hsa-miR-7106-5p, hsa-miR-378a-3p, hsa-miR-651-3p, hsa-miR-6796-3p, hsa-miR-106b-5p, hsa-miR-197-3p, hsa-miR-6129,
hsa-miR-6759-3p, hsa-miR-4301, hsa-miR-342-5p, hsa-miR-5009-5p, hsa-miR-4756-5p, hsa-miR-374b-3p, hsa-miR-6715b-5p, hsa-miR-4664-5p, hsa-miR-8072, hsa-miR-922, hsa-miR-3074-5p, hsa-miR-5003-3p, hsa-miR-548aj-3p, hsa-miR-454-5p, hsa-miR-539-5p, hsa-miR-8084, hsa-miR-6785-5p, hsa-miR-6857-5p, hsa-miR-6737-5p, hsa-miR-6885-5p, hsa-miR-378f, hsa-miR-6795-5p, hsa-miR-6751-5p, hsa-miR-378i, hsa-miR-6797-5p,
hsa-miR-466, hsa-miR-6870-5p, hsa-miR-7977, hsa-miR-450a-1-3p, hsa-miR-192-5p, hsa-miR-3941, hsa-miR-3689b-3p, hsa-miR-1296-5p, hsa-miR-573, hsa-miR-3689d, hsa-miR-3156-3p, hsa-miR-4795-5p, hsa-miR-6165, hsa-miR-187-5p, hsa-miR-3689a-3p, hsa-miR-3175, hsa-miR-215-5p, hsa-miR-205-3p, hsa-let-7b-5p, hsa-miR-3189-5p, hsa-miR-6513-5p, hsa-miR-4723-5p, hsa-miR-1322, hsa-miR-4766-5p, hsa-miR-4431,
hsa-miR-513a-3p, hsa-miR-186-5p, hsa-miR-4779, hsa-miR-4269, hsa-miR-132-3p, hsa-miR-7152-5p, hsa-miR-27a-3p, hsa-miR-107, hsa-miR-4773, hsa-miR-3689c, hsa-miR-5581-3p, hsa-miR-513a-5p, hsa-miR-124-3p, hsa-miR-6819-5p, hsa-miR-548z, hsa-miR-4436b-3p, hsa-miR-24-3p, hsa-miR-6731-5p, hsa-miR-761, hsa-miR-875-3p, hsa-miR-30a-5p, hsa-miR-4643, hsa-miR-873-5p, hsa-miR-513c-3p, hsa-miR-577,
hsa-miR-98-3p, hsa-miR-939-5p, hsa-miR-4729, hsa-miR-6779-5p, hsa-miR-940, hsa-miR-873-3p, hsa-miR-5010-5p, hsa-miR-3613-3p, hsa-miR-300, hsa-miR-1-3p, hsa-miR-378d, hsa-miR-6727-3p, hsa-miR-205-5p, hsa-miR-4635, hsa-miR-328-5p, hsa-miR-613, hsa-miR-1343-5p, hsa-miR-548c-3p, hsa-let-7c-5p, hsa-miR-6768-5p, hsa-miR-1252-3p, hsa-miR-92a-1-5p, hsa-miR-548j-3p, hsa-miR-381-3p, hsa-miR-5572,
hsa-miR-146a-3p, hsa-miR-515-5p, hsa-miR-4525, hsa-miR-20a-5p, hsa-miR-3646, hsa-miR-6505-5p, hsa-miR-6851-5p, hsa-miR-193b-3p, hsa-miR-6128, hsa-miR-548bb-3p, hsa-miR-27b-3p, hsa-miR-6134, hsa-miR-3689b-5p, hsa-miR-92a-3p, hsa-miR-96-5p, hsa-miR-422a, hsa-miR-744-5p, hsa-miR-1252-5p, hsa-miR-4651, hsa-miR-3185, hsa-miR-708-5p, hsa-miR-30c-2-3p, hsa-miR-4472, hsa-miR-92a-2-5p, hsa-miR-3689e,
hsa-miR-378h, hsa-miR-548az-5p, hsa-let-7a-3p, hsa-miR-6812-5p, hsa-miR-4480, hsa-miR-548ae-3p, hsa-miR-103a-3p, hsa-miR-3672, hsa-miR-548x-3p, hsa-miR-548n, hsa-miR-193a-3p, hsa-miR-548t-5p, hsa-miR-6747-3p, hsa-miR-124-5p, hsa-miR-5585-3p, hsa-miR-206, hsa-miR-1273h-5p, hsa-miR-6786-5p, hsa-miR-26b-5p, hsa-miR-3662, hsa-miR-221-3p, hsa-miR-4467, hsa-miR-6872-3p, hsa-miR-4450, hsa-miR-98-5p,
hsa-miR-26a-5p, hsa-miR-8057, hsa-miR-1297, hsa-miR-4666a-3p, hsa-miR-214-3p, hsa-miR-3912-3p, hsa-miR-4739, hsa-miR-3122, hsa-miR-136-5p, hsa-miR-6133, hsa-miR-6756-5p, hsa-miR-3619-5p, hsa-miR-5582-5p, hsa-miR-6825-5p, hsa-miR-4447, hsa-miR-6893-5p, hsa-miR-4796-3p, hsa-miR-4668-3p, hsa-miR-548v, hsa-miR-23b-3p, hsa-miR-30c-1-3p, hsa-miR-378e, hsa-miR-149-3p, hsa-miR-6788-5p, hsa-miR-329-3p,
hsa-miR-5196-5p, hsa-miR-484, hsa-miR-625-5p, hsa-miR-6883-5p, hsa-miR-7109-5p, hsa-miR-5682, hsa-miR-548ac, hsa-miR-4519, hsa-miR-140-3p, hsa-miR-8058, hsa-miR-376a-2-5p, hsa-miR-3606-3p, hsa-miR-383-3p, hsa-miR-218-5p, hsa-miR-324-3p, hsa-miR-8089, hsa-miR-3714, hsa-miR-520h, hsa-miR-4511, hsa-miR-760, hsa-miR-4789-3p, hsa-miR-1914-3p, hsa-miR-548ah-3p, hsa-miR-141-5p, hsa-miR-5698,
hsa-miR-548am-3p, hsa-miR-607, hsa-miR-513b-3p, hsa-miR-7111-5p, hsa-miR-2681-5p, hsa-miR-8063, hsa-miR-6803-5p, hsa-miR-3161, hsa-miR-585-5p, hsa-miR-3960, hsa-miR-7-2-3p, hsa-miR-6887-5p, hsa-miR-15b-5p, hsa-miR-5089-3p, hsa-miR-6780a-5p, hsa-miR-1271-5p, hsa-let-7b-3p, hsa-miR-148b-3p, hsa-miR-6883-3p, hsa-miR-424-5p, hsa-miR-6763-5p, hsa-miR-520g-3p, hsa-miR-9500, hsa-miR-15a-5p, hsa-miR-4476,
hsa-miR-6868-3p, hsa-miR-4758-3p, hsa-miR-765, hsa-miR-8066, hsa-miR-548h-3p, hsa-miR-4665-5p, hsa-miR-4690-3p, hsa-miR-7847-3p, hsa-miR-498-5p, hsa-miR-99a-3p, hsa-miR-10a-5p, hsa-miR-4783-3p, hsa-miR-1913, hsa-miR-4672, hsa-miR-183-5p, hsa-miR-149-5p, hsa-miR-497-5p, hsa-miR-605-3p, hsa-miR-193b-5p, hsa-miR-17-5p, hsa-miR-30b-3p, hsa-miR-887-5p, hsa-miR-195-5p, hsa-miR-5689, hsa-miR-4479,
hsa-miR-4284, hsa-miR-548b-3p, hsa-miR-1538, hsa-miR-362-3p, hsa-miR-4745-3p, hsa-miR-548d-3p, hsa-miR-130b-3p, hsa-miR-6822-3p, hsa-miR-16-5p, hsa-miR-222-3p, hsa-miR-378c, hsa-miR-4698, hsa-miR-4722-3p, hsa-miR-4738-3p, hsa-miR-4728-5p, hsa-miR-7852-3p, hsa-miR-3163, hsa-miR-1283, hsa-miR-6804-5p, hsa-miR-3194-3p, hsa-miR-561-3p, hsa-miR-7161-3p, hsa-miR-92b-3p, hsa-miR-6838-5p, hsa-miR-2467-3p,
hsa-miR-3616-5p, hsa-miR-3913-5p, hsa-miR-3668, hsa-miR-4282
